Transcription factor: GATAD2B (GATA zinc finger domain containing 2B)
Species: Homo sapiens
Database: ChEA3 tissue library, osteoblast
Content: genes co-expressed with the factor in samples of this tissue

Co-expressed genes (300):
UBE2R2, RPRD2, BCORL1, PHF12, ADNP, MAPK1IP1L, CHAMP1, BCL9, DCP1A, DCP1B, ADD1, HEATR6, FAF2, ZMYM3, WIPF2, PPP3CB, FOXJ2, FOXJ3, CBLL1, SCAF8, UBXN7, CREB3L2, MAML1, SRRM1, PIAS1,
PSMD5, BCOR, PRKAA1, UBP1, TRO, EIF4ENIF1, PCDHGB5, FBXO11, PUM1, USP42, SUFU, SARM1, ZBTB26, MED12, SCAF4, DROSHA, YY1AP1, SOS1, CELSR2, PHF8, SEC24B, YTHDF2, FAM168A, RNF111, UBAP2L,
GPATCH8, LRCH2, RCOR1, TJP1, NIPBL, USP30, TAF4, CNTNAP1, TOP2B, ZNF629, SETD2, PPP2R5E, PEAR1, NCOA6, N4BP1, CHD8, SPEN, ZFP1, SYT11, ATXN2, SEMA4G, USP48, KAT6A, SIN3A, ZFP62,
PRSS12, ATAT1, YLPM1, KCND1, STIM2, DDX6, PRKACA, HMG20A, KRAS, MED20, ZBED5, RAB2B, RP11-302B13.1, PKN2, CILK1, NAA16, RFX7, MAGED1, ATF7, IKZF5, SCN3A, SNTB2, EMSY, AFF3, VEZF1,
ZNF354C, ARHGAP29, IPO8, ZFP37, WASF2, GTF2A1, RBFOX2, CAPRIN1, ASB7, ZNF182, GOLGA8A, CASP2, RBM26, ZNF300, CALM2P2, DCAF5, EHD2, PABPC1, PITPNB, MARCHF6, HMGXB4, STAU1, QRICH1, KMT2E, WDR48,
ZFHX4, CTC-281F24.5, XPO1, TIA1, PROSER1, PACS1, PCDHGA7, GANAB, TRMT13, ZNF280C, AP2B1, PPP1R12A, TOMM70, AP1G1, ABRAXAS2, LANCL1, MTMR1, MMGT1, SETD5, LRSAM1, RBM22, PRP4K, MIER3, DRC2, NUP214,
TMEM131L, ZBTB33, IKZF4, EP300, GBF1, LIX1L, HNRNPA1P49, ZFP3, RP11-667M19.9, G3BP2, NPEPPS, MSL3, ZNF512, QSER1, PRICKLE1, ATP6V1G2, ZKSCAN8, TSSK4, PPP4R1L, NCBP3, BICRAL, BAG5, LSM14A, POLR3B, ZBTB11,
HCG9P5, BRD3, EIF2AK1, THOC2, PLAGL1, RPS4XP3, ZMYM1, LRRC1, TYW1, SCARA3, MIDEAS, SMC5, FBXW11, SIRT1, FAM193A, FZD7, MRTFA, ANXA9, TRGV7, GP1BA, SMG7, PAK2, LRRC71, SMAD3, LATS1,
NFIX, DAG1, POLR2A, ZNF852, OGA, UBTD2, SYNRG, HNRNPU, UBQLN2, PTGFRN, NAF1, CNOT4, ELOVL5, FUBP1, MAGEE1, ZBED3, QKI, SIX4, RBAK, SMARCA5, BPTF, RP11-603J24.9, SMAP1, AGFG1, OTUD4,
RP11-536L3.4, SCUBE3, GTF3C4, DNAH10OS, DKKL1, PLEKHG5, DCAF1, TAB2, SEPTIN2, TCF7L2, DHX57, MED1, KDM5B, SMAP2, MYSM1, RNF38, SEC24A, HP1BP3, NHSL2, THAP12, RSBN1, NAT10, CCNT1, OSBPL7, TM9SF4,
PPP1R15B, NACAD, ZNF662, ZNF362, OSBP, CDKN1B, PPP1R13B, NFIC, GSE1, LCA5, CLIC4, BOLA2P2, HNRNPDL, ZNF609, POGZ, PHF13, TNFRSF25, B3GNT8, CTCF, SIMC1, USP14, NUB1, ETAA1, WDR82, OBI1,
METTL14, GPRASP2, ASTL, CREB1, PLCD4, SEC24C, ZRSR2P1, ARID5B, SP1, RHOA, RBM12, BMPR2, CPSF6, KHDRBS1, NUDT11, TNFAIP1, PBRM1, NFIB, PPT2-EGFL8, MED23, TMEM43, PIAS3, GTF2I, RIMKLB, ZMYM4
